# neuromedin U receptor binding

Organism: Mus musculus
Source: Gene Ontology annotations
Aspect: molecular function
Evidence codes: IBA biological aspect of ancestor; IEA electronic annotation; ISO sequence orthology

Binding to one or more specific sites on a neuromedin U receptor.

Genes annotated directly (1):
- Nmu (neuromedin U): enables, IEA; IBA; ISO PMID:15635449

Identifier: GO:0042922
Parent terms: is a neuropeptide receptor binding
Child terms with annotated genes: type 1 neuromedin U receptor binding (1); type 2 neuromedin U receptor binding (1)
